# peripheral nervous system axon regeneration

Organism: Homo sapiens
Source: miEAA, miRPathDB GO Biological process mature

microRNAs (1):
- hsa-miR-9-5p
